Organism: Candida albicans SC5314
Source: Gene Ontology annotations
Aspect: molecular function
Evidence codes: IBA biological aspect of ancestor

Genes annotated directly (2):
- CAALFM_C207810WA (uncharacterized protein): enables, IBA
- EMP46 (Emp46p): enables, IBA

GO term: D-mannose binding
Binding to mannose, a monosaccharide hexose, stereoisomeric with glucose, that occurs naturally only in polymerized forms called mannans.
Identifier: GO:0005537
Parent terms: is a monosaccharide binding
